Organism: Caenorhabditis elegans
Source: Alliance of Genome Resources disease annotations
Evidence codes: IEA electronic annotation

Associated genes (1):
- snr-6 (putative small nuclear ribonucleoprotein E): implicated via orthology, IEA based on SNRPE (Hsa)

Disease: hypotrichosis 11
A hypotrichosis that has material basis in a autosomal dominant mutation of the SNRPE gene on chromosome 1q32.1.
Identifier: DOID:0110708
Synonyms: HYPT11; SNRPE-RELATED DISORDER
Parent terms: is a autosomal dominant disease; is a hypotrichosis
